Organism: Drosophila melanogaster
Source: FlyBase phenotype annotations (phenotypic class, or the anatomical structure affected)

Genes whose perturbation gives this phenotype (3):
- gl (glass): gl<3>; gl<60j>; gl<none>; 1 more
- rdo (reduced ocelli): rdo<unspecified> PMID:2500507
- oc (ocelliless): oc<unspecified> PMID:2500507; oc<1> PMID:9520436

Further genes annotated to more specific terms (1):
crb

Phenotype: ocellus lens
Lens of an adult ocellus. It is composed of the outer cornea and underlying monolayer of corneagenous cells.
Identifier: FBbt:00004241
Parent terms: is a cuticular specialization; part of ocellus
Child terms with annotated genes: ocellus cornea (1)
